# cystathionine beta-synthase activity

Organism: Sus scrofa
Source: Gene Ontology annotations
Aspect: molecular function
Evidence codes: IBA biological aspect of ancestor; IEA electronic annotation

Catalysis of the reaction: L-serine + L-homocysteine = cystathionine + H2O.

Genes annotated directly (1):
- CBS (cystathionine beta-synthase): enables, IEA; IBA

Identifier: GO:0004122
Parent terms: is a hydro-lyase activity
